monoatomic ion transmembrane transporter activity
Rattus norvegicus, Gene Ontology annotations

Enables the transfer of an ion from one side of a membrane to the other.

Identifier: GO:0015075
Synonyms: ion transporter activity
Parent terms: is a transmembrane transporter activity
Child terms with annotated genes: monoatomic ion channel activity (428); monoatomic cation transmembrane transporter activity (631); monoatomic anion transmembrane transporter activity (143); active monoatomic ion transmembrane transporter activity (90)
Aspect: molecular function
Further genes annotated only to more specific terms: 728
Evidence codes: IDA direct assay; IEA electronic annotation; ISO sequence orthology

Genes annotated directly (3):
- Lasp1 (LIM and SH3 protein 1): enables, IDA PMID:10806114
- S100a6 (S100 calcium binding protein A6): enables, IDA PMID:12000747
- Gja1 (gap junction protein, alpha 1): enables, ISO

Genes annotated directly: enables, IEA (8):
Trpm5 Sfxn3 Sfxn5 Sfxn1 Slc5a5 Sfxn2 Sfxn4 Trpm8
